microRNA set: ZCWPW2
Species: Homo sapiens
Database: miEAA, miRTarBase mature

microRNAs (1):
hsa-miR-335-5p
